PC(20:3(8Z,11Z,14Z)/14:1(9Z))
Homo sapiens, Harmonizome dataset HMDB Metabolites of Enzymes

Link: http://www.hmdb.ca/metabolites/HMDB08395
Set type: metabolite
Association: protein-metabolite associations by manual literature curation
Measurement: association by literature curation

Genes (77):
PEBP1 PLA2G3 PLA2G2A PEBP4 LYPLA2 PLSCR5 ATP8B2 ATP8B3 ATP10A CEPT1 PLA2G4D PLA2G2D LYPLA1 PITPNM2 LPCAT2 ABCB4 ATP11A MOGAT2 ATP9A SGMS2 PLA2G4B PITPNM3 SCGB1A1 LPCAT3 PLA2G12A
LCAT PLSCR4 PEMT PLA2G2F PLA2G2C PLA2G4C LRAT ARFGAP1 LPCAT1 PLA2G4E PLD1 ATP11C CLC ATP8A1 PCYT1B PLA2G1B PLSCR3 PLA2G15 PLSCR2 PLSCR1 PCYT1A SGMS1 ATP11B PLCD3 PLTP
PLA2G5 PLA2G4A PITPNA CHKA ATP10D PLA2G2E BDH1 PLD4 PLD2 PTDSS1 ATP8A2 ATP8B4 PITPNM1 PCTP PLB1 APOA5 PLD6 PLA2G10 PLA2G6 PNPLA6 PLA2G12B ATP8B1 CHPT1 ATP10B PLA2G4F
PLD3 PITPNB
